Organism: Rattus norvegicus
Source: miEAA, GO Annotations indirect mature

microRNAs (1):
- rno-miR-195-5p

microRNA set: regulation of dendritic spine maintenance (GO:1902950)
